# DNA alkylation repair

Organism: Pseudomonas aeruginosa PAO1
Source: Gene Ontology annotations
Aspect: biological process
Evidence codes: IBA biological aspect of ancestor; IEA electronic annotation; ISS sequence or structural similarity

The repair of alkylation damage in DNA, e.g. the removal of a non-physiological alkyl group from a nucleobase. This is usually mediated by DNA alkyltransferases.

Genes annotated directly (4):
- alkA (DNA-3-methyladenine glycosidase II): involved in, IBA; IEA
- ogt (methylated-DNA--protein-cysteine methyltransferase): involved in, IEA
- PA3306 (hypothetical protein): involved in, IEA; IBA
- tag (DNA-3-methyladenine glycosidase I): involved in, ISS PMID:3536857

Identifier: GO:0006307
Parent terms: is a DNA repair
